GO term: phosphoribosylaminoimidazolecarboxamide formyltransferase activity
Species: Schizosaccharomyces pombe
Database: Gene Ontology annotations
Description: Catalysis of the reaction: 10-formyltetrahydrofolate + 5'-phosphoribosyl-5-amino-4-imidazolecarboxamide = tetrahydrofolate + 5'-phosphoribosyl-5-formamido-4-imidazolecarboxamide.
Identifier: GO:0004643
Parent terms: is a hydroxymethyl-, formyl- and related transferase activity
Aspect: molecular function
Evidence codes: IBA biological aspect of ancestor; IDA direct assay; IEA electronic annotation; IMP mutant phenotype; ISS sequence or structural similarity

Genes annotated directly (1):
- ade10 (bifunctional IMP cyclohydrolase/phosphoribosylaminoimidazolecarboxamideformyltransferase): enables, IDA PMID:24186301; IMP PMID:9802209; IEA; ISS; 1 more
